GO term: apoptotic mitochondrial changes
Species: Xenopus tropicalis
Database: Gene Ontology annotations
Description: The morphological and physiological alterations undergone by mitochondria during apoptosis.
Identifier: GO:0008637
Parent terms: is a mitochondrion organization; part of apoptotic process
Child terms with annotated genes: release of cytochrome c from mitochondria (8); mitochondrial fragmentation involved in apoptotic process (4); regulation of mitochondrial membrane permeability involved in apoptotic process (2)
Aspect: biological process
Evidence codes: IBA biological aspect of ancestor; IEA electronic annotation

Genes annotated directly (3):
- bid (BH3 interacting domain death agonist): acts upstream of or within, IEA | involved in, IBA
- hspd1 (heat shock protein family D (Hsp60) member 1): involved in, IBA
- aifm2 (AIF family member 2): involved in, IBA

Further genes annotated to more specific terms (13):
- atg3 (autophagy related 3)
- bak1 (BCL2 antagonist/killer 1)
- bax (BCL2-associated X protein)
- bcl2 (B-cell CLL/lymphoma 2)
- bcl2l1 (BCL2 like 1)
- bcl2l2 (BCL2-like 2)
- bnip3 (BCL2/adenovirus E1B 19kDa interacting protein 3)
- bnip3l (BCL2/adenovirus E1B 19kDa interacting protein 3-like)
- bok (BCL2 family apoptosis regulator BOK)
- dnm1l (dynamin 1-like)
- LOC101735170 (acyl-coenzyme A thioesterase THEM4)
- mcl1 (MCL1, BCL2 family apoptosis regulator)
- rhot2 (ras homolog family member T2)
